Organism: Homo sapiens
Source: LncTarD

Positively regulated targets (1):
- GLS (glutaminase): Hypertrophic scar, ceRNA(miR-200c-3p), cell viability(+); PMID 31373848

Regulator (lncRNA or gene): ASLNCS5088
